Organism: Sus scrofa
Source: Gene Ontology annotations
Aspect: molecular function
Evidence codes: IEA electronic annotation

Genes annotated directly (1):
- FASN (fatty acid synthase): enables, IEA

GO term: [acyl-carrier-protein] S-acetyltransferase activity
Catalysis of the reaction: acetyl-CoA + [acyl-carrier protein] = CoA + acetyl-[acyl-carrier protein].
Identifier: GO:0004313
Synonyms: [acyl-carrier protein] S-acetyltransferase activity; ACP S-acetyltransferase activity
Parent terms: is a S-acetyltransferase activity
